superior olivary nucleus
Mus musculus, Alliance of Genome Resources curated wild-type expression

Identifier: EMAPA:35840
Parent terms: is a brainstem nucleus; part of pons
Child terms with annotated genes: periolivary nucleus (3)
Aspect: anatomical structure

Genes expressed here (26):
- En1 (engrailed 1): (TS27, RNA in situ) PMID:11312297; (TS27, knock-in reporter) PMID:11312297
- Lingo1 (leucine rich repeat and Ig domain containing 1): (TS27, immunohistochemistry) PMID:18186492; (TS28, immunohistochemistry) PMID:18186492
- Epha4 (Eph receptor A4): (TS27, immunohistochemistry) PMID:14516691; (TS28, immunohistochemistry) PMID:14516691
- Elmo2 (engulfment and cell motility 2): (TS28, RNA in situ) PMID:31521773
- Sv2a (synaptic vesicle glycoprotein 2a): (TS28, immunohistochemistry) PMID:23937191; (TS27, immunohistochemistry) PMID:23937191
- Ostf1 (osteoclast stimulating factor 1): (TS28, knock-in reporter) PMID:28936620
- Satb1 (special AT-rich sequence binding protein 1): (TS28, RNA in situ) PMID:22623674
- Nek6 (NIMA (never in mitosis gene a)-related expressed kinase 6): (TS28, RNA in situ) PMID:11744387
- Slc29a4 (solute carrier family 29 (nucleoside transporters), member 4): (TS28, RNA in situ) PMID:17408864
- Cntn6 (contactin 6): (TS28, RNA in situ) PMID:10717476; (TS27, RNA in situ) PMID:10717476
- Kirrel3 (kirre like nephrin family adhesion molecule 3): (TS27, RNA in situ) PMID:18022324
- Rora (RAR-related orphan receptor alpha): (TS28, immunohistochemistry) PMID:14966198; (TS28, RNA in situ) PMID:9220474; 1 more
- Dst (dystonin): (TS27, immunohistochemistry) PMID:9242412
- Rorb (RAR-related orphan receptor beta): (TS28, RNA in situ) PMID:14966198
- Atp9b (ATPase, class II, type 9B): (TS28, RNA in situ) PMID:11015572
- Prmt8 (protein arginine N-methyltransferase 8): (TS28, immunohistochemistry) PMID:19576965
- Slc6a5 (solute carrier family 6 (neurotransmitter transporter, glycine), member 5): (TS28, RNA in situ) PMID:26542008
- Flt3 (FMS-like tyrosine kinase 3): (TS28, RNA in situ) PMID:7917833
- Slc17a5 (solute carrier family 17 (anion/sugar transporter), member 5): (TS28, immunohistochemistry) PMID:16023578
- Sema6a (sema domain, transmembrane domain (TM), and cytoplasmic domain, (semaphorin) 6A): (TS27, RNA in situ) PMID:19063725
- Scrt2 (scratch family zinc finger 2): (TS27, RNA in situ) PMID:16773660; (TS28, RNA in situ) PMID:16773660
- Chd2 (chromodomain helicase DNA binding protein 2): (TS27, RNA in situ) PMID:30277262
- Scrt1 (scratch family zinc finger 1): (TS27, RNA in situ) PMID:16773660
- Cntn5 (contactin 5): (TS28, RNA in situ) PMID:28346043; (TS28, immunohistochemistry) PMID:28346043
- Med1 (mediator complex subunit 1): (TS28, RNA in situ) PMID:12270043
- Hapln4 (hyaluronan and proteoglycan link protein 4): (TS28, immunohistochemistry) PMID:14550776; (TS28, RNA in situ) PMID:14550776

Further genes annotated to more specific terms (2):
Bsg, Uqcrq
